ZNF213 (zinc finger protein 213)
Homo sapiens, ChEA3 tissue library, colon

Content: genes co-expressed with the factor in samples of this tissue

Co-expressed genes (300):
DPP9 MGRN1 ZNF446 RP11-347C12.3 PRR23C IL6STP1 RP11-345J4.3 ISLR2 CTD-2207O23.12 ZNF653 NICN1 CTC1 RFX1 NEK8 NAP1L1P1 HINT3 FBXL9P RDH12 CEP19 CCDC22 ZNF335 AMDHD2 MAP2K2 ZGPAT KCNQ4
RP11-488C13.1 WDR37 HES7 CTD-2207O23.3 SIAE TBC1D22A USP20 CAMK1 RP11-79D8.2 RXRA RP11-361A23.1 RNF135 AC011380.8 SETP5 RP11-757F18.3 WBP2 RNF112 NDUFB4P7 PDLIM2 RP11-872D17.8 KLHL25 FCGR2A RNPEPL1 BAHD1 SNAI3
RARA TBC1D13 POLL EPN1 LLNLF-136C3.1 RP11-29A2.1 GU182343.7 AC068044.1 THA1P BICRA AC011233.2 AF254982.2 OR4N4 OR4A7P RP11-463J7.3 GEMIN2P1 SPPL2B MAP2K7 RP11-841C19.4 GXYLT1P1 PRR25 RP11-157F24.1 CTD-2349B8.1 CBX3P1 XXYAC-YR12DB5.1
RP11-274B18.3 RP11-876F14.2 ADIPOR1P2 RP11-421N10.1 CLPTM1LP1 RP3-468K18.7 MAPRE3 CTD-2200P10.3 NOTO RP11-355K23B.1 GRAMD4P4 RP1-81D8.6 RP11-598D12.5 RP11-529A4.10 SLC26A11 RP11-373F14.1 AC087499.8 RP11-1O2.2 RP11-475F14.1 RP11-810F22.1 RP11-107P7.2 RP11-782E2.2 RP11-578F21.2 RP11-93B21.1 MTHFD2P2
RP11-118G23.4 BRI3P1 RP11-561G1.3 RP1-142O9.2 RP11-768G3.1 RP11-17E15.1 RP11-812E19.13 RP11-586K12.5 RP1-73A14.2 RP11-700E23.3 RP11-89K18.1 RP11-481K16.2 NDUFA5P7 RP11-432M8.14 MRPS36P3 SLC9A5 AC009161.1 GS1-69O6.1 RP1-197J16.2 CTD-2537L20.1 RP11-478L17.1 RP11-435I10.6 AC130360.8 MTND3P16 CTD-2197M16.1
RP3-433G13.1 RP11-536P16.8 RP11-598F17.2 RP3-380C13.2 RPL37P21 RP11-77B22.1 GS1-115M3.4 RP13-177J6.1 RP13-177J6.2 ATP6V0CP2 TAAR7P FAM90A21P TRMT112P5 AB019438.66 AC004866.1 AC005042.1 AC005176.1 AC005176.3 AC006133.3 AC006499.9 AC007274.5 AC007322.5 AC008622.1 AC008641.1 AC009121.1
AC010154.2 AC010518.3 AC011380.1 AC012363.1 AC015818.6 AC016734.1 AC018902.1 AC022210.1 AC023274.4 AC026449.1 AC055866.1 AC063956.1 AC063956.2 AC069157.1 AC069499.1 AC073130.2 AC097463.2 AC098784.1 AC104581.1 AC105009.1 AC137675.1 AF196972.10 AL049872.1 AL135842.1 AL138751.1
AL158839.1 AL162426.1 AL356135.1 AP000350.8 AP001888.1 BTG4P1 CDY12P CDY13P CDY15P CDY8P CH17-184J24.2 CH17-184J24.3 CH17-184J24.4 CH17-184J24.5 CH17-220P3.1 CH17-220P3.2 CH17-220P3.3 CH17-223I5.7 CR759815.1 CR847794.1 CT476828.1 CT476828.10 CT476828.12 CT476828.13 CT476828.14
CT476828.15 CT476828.16 CT476828.17 CT476828.18 CT476828.19 CT476828.2 CT476828.23 CT476828.24 CT476828.25 CT476828.3 CT476828.4 CT476828.6 CT476828.7 CT476828.8 CT476828.9 CTA-125H2.3 CTD-2057D4.2 CTD-2151L9.2 CTD-2194M22.1 CTD-2526L21.2 CTD-3093M3.1 CYP3A137P CYP3A54P DEFB105B DEFB113
DNAJC19P2 FAM90A22 GNG5P1 GPM6BP1 GPM6BP2 GPM6BP3 GU182338.2 GU182339.6 GU182343.5 GU182351.11 GU182354.3 GU182358.3 HLA-DQB3 HLA-N HPRT1P3 HSFY7P HSFY8P IGHD1-1 IGHD1-14 IGHD1-20 IGHD1-26 IGHD1-7 IGHD1OR15-1A IGHD1OR15-1B IGHD2-21
IGHD2OR15-2A IGHD2OR15-2B IGHD3OR15-3A IGHD3OR15-3B IGHD4-11 IGHD4-17 IGHD4-23 IGHD4-4 IGHD4OR15-4A IGHD4OR15-4B IGHD5-12 IGHD5-18 IGHD5-24 IGHD5-5 IGHD5OR15-5A IGHD5OR15-5B IGHD6-13 IGHD6-19 IGHD6-25 IGHD6-6 IGHD7-27 IGHV1OR16-2 IGHVII-1-1 IGHVII-15-1 IGHVII-46-1
IGHVII-49-1 IGHVII-62-1 IGHVII-67-1 IGHVIII-22-2 IGHVIII-25-1 IGHVIII-26-1 IGHVIII-5-2 IGHVIII-67-2 IGHVIII-67-3 IGKV3-34 IGKV3D-34 IGLV3-31 KRT18P53 KRTAP19-10P KRTAP19-11P KRTAP19-9P KRTAP9-10P MTCO1P44 MTCO3P46 MTND1P1 MTND2P3 MTND4LP25 NMTRS-TGA3-1 OR4X7P OR8I4P
